microRNA set: collagen-containing extracellular matrix
Species: Homo sapiens
Database: miEAA, miRPathDB GO Cellular component mature

microRNAs (6):
hsa-miR-29c-3p, hsa-miR-124-3p, hsa-miR-335-5p, hsa-miR-29b-3p, hsa-miR-29a-3p, hsa-miR-3179
